Gene set: hsa-miR-4756-5p
Species: Homo sapiens
Database: Harmonizome dataset TargetScan Predicted Nonconserved microRNA Targets
Link: http://www.targetscan.org/cgi-bin/targetscan/vert_70/targetscan.cgi?mirg=hsa-miR-4756-5p
Set type: microRNA
Association: target gene-microRNA associations predicted using nonconserved miRNA seed sequences
Measurement: association by computational motif search

Genes (862):
PPM1M WDFY2 RHBDD2 ABCB5 NLN NAV2 RBM43 BACE2 DYTN CCDC169-SOHLH2 COG6 ADAR SEC31A SLAMF7 ZNF35 SLC35D4 MYO9B SOHLH2 BLTP3A AURKA CFAP410 GATA4 CDHR1 RAP1GDS1 SORCS1
TMEM203 KLRC3 CMYA5 ENTPD5 STAG3 STK16 UBE2A SLC9C2 RAP1A MYOM1 HECTD4 RPP25L HDAC8 HSD17B13 AGBL3 CPN2 REG1B HMMR GJC2 HOXB9 NPR2 SGMS1 WFDC12 PCDHB13 SLC25A17
MPC1 CD300LD-AS1 TMEM106C CDH15 NTRK2 LTK ACER2 SIRPB1 SNX33 C22orf39 CERS2 CHRNB4 HNF4A NPAP1 DFFA GUCA1B DDX17 ZNF365 LSG1 MYBPC3 LINGO1 OSBPL3 SMR3B CD5L CMKLR1
LRP2BP CCDC172 TMEM62 PIK3CD HSD3B7 PNPO DDR2 F11 G6PC3 GPCPD1 PDE6G WBP4 SNX5 COL3A1 PHB1 FZD10 NIPAL2 NEUROD4 S1PR5 KCNA7 OXCT2 KRT76 PEAK1 PIK3C2B AR
CHST14 ZDHHC18 AHCY CETP CAPN12 USP37 AP1S1 CLPSL1 KCNJ5-AS1 MEIS3 CD276 APPL2 RNF170 BMP7 SGSH PKLR ARRDC5 IDO2 RTKN PHF19 EFCAB13 FFAR3 TSFM CHD8 PRAP1
CCNYL1 ZNF449 BCAT2 PBX2 KSR2 FLOT2 TNFSF13B SNX25 MICU1 OCLN XPNPEP3 PPP1R15B ZNF518B AIPL1 PBXIP1 DACT1 ADAMTSL4 MEPCE RNF103 MRPL44 SMIM9 ETV6 ZNF710 RAB11FIP5 MED15
CD44 NISCH PHYHD1 DPYSL5 CLCN7 ZNF480 TMEM217 SIRPG VWA5B2 DLX2 ZFHX3 GM2A TMPRSS5 KCTD13 UCP3 PTGES NPR1 SIAH3 CDCA8 DOCK6 CWC27 SEMA4G GPR156 CNNM1 TMT1A
ELMO1 RAB5B ROBO3 PRMT2 ALOX15 PI4KB PAX1 HCLS1 PLA2G2A PDK2 CAMSAP1 MON1B C10orf88 FMOD KIF1B CSAD PDGFRB CDKAL1 ZYX HTR2A TFG SLC6A9 OPA3 RFK LRRTM1
ZNF552 BORCS6 ABCB9 SLC37A1 PCDHB9 SYNGR4 MSANTD3-TMEFF1 GDF11 LCTL ZNF317 UBXN6 DDAH2 UAP1L1 DTX1 GRN STAT2 MTMR3 LRFN1 ARL6IP5 PLAGL2 L1TD1 LSAMP CERCAM TNFSF9 SNX27
PURG CASC3 MPRIP CD8A PRDX5 SLC35F6 EFHC1 GFOD1 CUEDC1 WDR48 ZNF850 TMEFF1 OPRD1 SNAPC3 MSS51 ZFP90 RNF44 SLC30A8 DUOX1 ATAT1 SYCP3 ANO6 IGFBP4 IMP3 MICAL2
RYR3 TBC1D9B KRT71 CYP2B6 ELP3 SIGLEC14 HOXD4 ZNF782 ADISSP VARS2 KIF11 CDC50B ELAPOR2 KICS2 P2RX6 GABRG2 MYCL LSM8 ATP8B1 NFYC HNRNPA2B1 SIPA1 FADS1 SIGLEC9 CEP55
PHYHIPL TTLL5 ZNF407 SLU7 SRP54 ARHGAP1 BAZ1A PPP1R18 DERL3 DCTN5 RBM6 TNFRSF11A SNCAIP MAPT ZNF302 ZDHHC8 LCORL NRSN2 CHURC1-FNTB COL9A1 TFCP2L1 TSPAN31 FNTB RBM4B CDCA5
SLC15A5 BRIP1 NT5DC2 HIP1 FBN2 FCER1G PTK2 IL2RB CDH13 PFKFB2 METTL21A L1CAM ADAM21 ADRA1A SNU13 SPTLC2 MS4A8 NIPAL4 PAPOLA TMEM80 SERPINB5 PPCDC HGSNAT SCRN2 PSMD9
RNF41 CUL1 DTX4 KCNK15 TMEM164 FXN NXF1 VPS37C RAPGEF1 KRT31 ARL13A CASP10 MNT S100A10 ZNF493 GOLM2 LPAR4 DNAJC7 COPZ1 OMG CD160 NLRC5 PDPR CRY2 ZNF687
GNAQ NDUFS1 KRT38 ARHGAP23 IL6R FRMD4A ZNF385A RIOX2 STAC TCF7 ZNF461 CS CYB561D1 PAPPA2 PLXNA4 BKGD CXCL5 ARMC5 KIT CTF1 LTO1 SLC22A6 SGCG ZNF559-ZNF177 COMMD9
SLC38A12 MBP TP53AIP1 TM4SF20 SLC17A9 CAPNS2 ZNF841 TAOK2 TTI1 SMARCB1 PPL PIK3C2A INPP5K KLHL13 KRTAP3-1 GPX3 AMZ1 EOLA1 ESRRG SAMD9L NSD2 SQOR PRICKLE3 CHAF1B SPTLC3
RFFL ZNF177 AHCYL2 SLC23A2 DNAJC21 ABCC3 RAB3IL1 ASPH PTBP1 TULP3 BRWD3 NSG2 GRHL2 SS18 SHISA5 PHB2 ANKRD27 SFXN3 SLC30A7 SYNJ2 ZCCHC3 CEP68 SPSB1 PHYKPL ARHGAP30
MYRF C11orf86 TNFSF12 VTA1 FGR SPOP PCYT1A GRIK2 LSM4 KCTD9 KIAA1210 UBE3C IMPDH1 DSEL MIP EFCAB5 WNT9B ITGA11 CCDC3 SLC9A1 PEX11B TMEM242 SPIC KIF5A ARPC4
POU4F1 MRPL10 PABIR3 NBPF15 MAMLD1 CEP41 MAX NBPF11 INPP4B TMEM138 PRAG1 MAPK1 CKAP2 ARMH3 CACHD1 CREB3 DHFR RAB39A OTUD6A SAMD12 RTL6 GINS1 AP4E1 CADM1 SIPA1L3
CETN2 TMEM70 EPHA8 GLB1 NANP CITED2 VXN DNA2 KLF3 NME9 MAGI1 GLYR1 FJX1 HNRNPD STRN4 SLC1A3 APLNR ZC3H10 CARD18 FBXO22 FER1L6 EHBP1 PNO1 LAMTOR4 HTR1F
HDAC11 COLQ HPCAL1 RBM15B CGN CD86 HLA-DRB4 ALDH2 XPO4 ARMCX6 MEIOB GOLGA6L6 DMC1 RERE CLEC1A WDR36 NEMP2 FAM169A ABCD1 NPY2R FAXDC2 PSD4 WDR91 PDE4A TP53INP2
CHTOP SEMA3D DMKN USP11 LRRC3 H1-0 APCDD1L SOWAHB GOLGA6L1 SGCA PAFAH1B2 PODXL MED27 CCL7 CHMP5 NFATC2 PHACTR4 TMUB2 EGR1 URM1 ITGA10 TBC1D24 ZYG11B VAV3 NECTIN1
RAB14 ZIC2 ENTREP2 OSTM1 IL22RA1 PRPSAP2 ZNF337 TKFC LRRC18 SEM1 ZNF496 ZBTB2 GRIA4 MED26 SSH1 MOB3B UBE2O KCNJ10 STX3 GTPBP1 CARNS1 ZBTB37 ZKSCAN5 ELK4 TTBK1
RANBP3 HLA-DRB3 SLC10A2 BRME1 FAR1 TMEM237 PTCHD4 TRMT10B TUBG2 SUPT3H BMERB1 UBXN7 PLEK2 SLC2A14 TFAP2A MSN DHFR2 ABCC4 DCAF4 FATE1 SIRT2 CENPV PTTG1IP GIMAP4 DRD5
ARL8A CCND3 RBMS3 LOC253044 ALOXE3 C15orf62 COQ10A TLR6 AP2M1 ADGRE5 DNM1 FGF23 DDX18 SSC4D CYYR1 PCMTD2 KRT82 ZNF70 E2F2 RTKN2 MC1R SYT11 ATP6V1G2 CDC6 SLC2A3
SIK3 ABAT RPRD1B NCAM1 RCC1 SPTLC1 KIR2DS4 CDC25B TTC33 SNX18 TBL2 NPR3 MS4A6A ECPAS SVOP SPRING1 HLA-DRB1 CCDC32 UTP11 RAB39B RIBC1 ERF MORN4 SAMD7 LRRC10
ZNF335 ISLR RPS24 RNASE11 LHFPL4 MAT2A NUDT16 ADGRA1 KIR2DS2 LMNA TRRAP JDP2 LRRTM2 GABRA3 SCGB3A2 LRRC58 GJB4 SART1 PRMT6 HPDL TRAPPC3 CD79A CHST4 GLE1 NCAPD2
SULT1A3 ULK3 UBQLN4 KLRD1 FOSL2 SHPRH FAM181B LUZP1 RUNDC3B POLDIP3 KIAA0513 MME HMGXB3 CD8B C1orf198 PRRX1 PTPN7 PRPF3 ATXN2 RELL1 MLKL PATZ1 NIBAN2 GABRE RIOK3
HTR2C KEL USP22 UBE2NL E2F6 RNF122 WEE1 FBXL7 ZBTB32 SULT1A4 UBE2H GOT2 STOM HACL2 COL20A1 RRM2 ARHGEF11 LMNTD1 STING1 FAH MAB21L2 OAS2 RITA1 IMPA1 SMARCC2
GNG3 FKBP1A CASP14 HMGB3 C1QTNF6 SP140L BPHL CARTPT MAP1A CD177 JCAD AK9 TAP1 LRRTM4 RASGEF1B RNF181 THBD TNR IL10 RIMS3 TLL2 USB1 MIEF2 WDR47 PROM1
PNP CRAMP1 PDS5A REXO1L1P APBA2 MIGA2 TMEM108 CRISPLD2 TARS2 THAP7 U2SURP CD93 KHK MOSPD3 SNX19 ETNK2 TMEM18 KLHL21 CD99 NPEPPS RNASE1 RHEB KRT73 AKTIP NALF2
SGTB PNKD PGBD5 SIGLEC1 FNTA CENPO ASPRV1 INAFM1 UBL4B ATP6V1A FAN1 ZNF829 SEC31B ATG2B HECTD3 TGM4 SPATA31D4 NRN1 RPRD2 FAM53C KCNAB1 ANGPTL2 BCL2L13 DISC1 DIPK1C
ADD2 DUSP5 TTLL6 FSHB CNTD1 TBC1D22B NCAN XKR6 LOC554223 SPDYE3 MTA2 TPBGL ARHGDIG SLC6A20 ARHGEF10 NCSTN SCUBE1 PDE7A SHC3 FTCD ZNF451 ANKFY1 DMRTA1 PIGZ SERPINB8
ADARB2 MRI1 NLRC3 SNIP1 SECISBP2L DBF4B TMEM102 CIMAP3 HAPLN3 PRELID1 RP9 RNFT2 OPN4 INPP5A CSPG4 HSD3B1 BAK1 UBIAD1 MAFG ZNRF1 NCBP3 RANGAP1 PRELP CBX6 TMEM9B
ITSN1 NUTF2 NEGR1 PTPRF MPL CHD3 ASB16 CCDC190 MCCC2 DDX46 BTBD18 BOD1
